GO0045322 unmethylated cpg binding
Mus musculus, miEAA, miRWalk GO mature

microRNAs (21):
- mmu-miR-124-3p
- mmu-mir-132
- mmu-miR-132-3p
- mmu-miR-136-5p
- mmu-miR-148a-3p
- mmu-miR-149-5p
- mmu-miR-15a-5p
- mmu-miR-17-5p
- mmu-miR-181a-5p
- mmu-miR-19b-3p
- mmu-miR-223-3p
- mmu-miR-29a-3p
- mmu-miR-29b-3p
- mmu-miR-301b-3p
- mmu-miR-30e-5p
- mmu-miR-324-3p
- mmu-miR-362-5p
- mmu-miR-425-5p
- mmu-miR-541-5p
- mmu-miR-7b-5p
- mmu-miR-9-5p
